Organism: Drosophila melanogaster
Source: Gene Ontology annotations
Aspect: biological process
Evidence codes: IBA biological aspect of ancestor; IDA direct assay; IEA electronic annotation; IEP expression pattern; IGI genetic interaction; IMP mutant phenotype; ISS sequence or structural similarity; NAS non-traceable author statement; TAS traceable author statement

Genes annotated directly (38):
- Yif1 (Yip1-interacting factor 1): involved in, IMP PMID:34721959; IEA; IBA
- Trs20 (TRAPP subunit 20): involved in, NAS PMID:29273580; IEA; ISS
- Rab1 (Rab1): involved in, TAS PMID:12563275; IMP PMID:29935791
- gry (gryzun): involved in, NAS PMID:29273580
- Rab9Fb (Rab at 9Fb): involved in, IMP PMID:29935791
- Trs33 (TRAPP subunit 33): involved in, NAS PMID:29273580; ISS; IBA
- eca (eclair): involved in, IMP (has input wg) PMID:21886182; IBA
- Rab2 (Rab2): involved in, IMP PMID:29935791
- Sar1 (Secretion-associated Ras-related 1): involved in, IMP PMID:20520821; IBA
- Yip1d1 (Yip1 domain-containing 1): involved in, IEA; IBA
- Gos28 (Golgi SNARE, 28 kDa): involved in, IEA; ISS
- opm (opossum): involved in, IMP (has input wg) PMID:22094269; IBA
- brun (brunelleschi): involved in, NAS PMID:29273580
- Bet1 (Blocked early in transport 1): involved in, ISS; IBA
- Sec24CD (Secretory 24CD): involved in, IMP PMID:20520821; IEA
- Ykt6 (YKT6 v-SNARE): involved in, ISS PMID:15544955
- CG16865 (uncharacterized protein): involved in, ISS; IBA
- l(3)76BDm (lethal (3) 76BDm): involved in, NAS PMID:29273580; ISS
- CG4953 (uncharacterized protein): involved in, NAS PMID:29273580
- CHOp24 (CHOp24): involved in, IMP (has input wg) PMID:21886182; IBA
- Trs31 (TRAPP subunit 31): involved in, NAS PMID:29273580; ISS; IBA
- S (Star): involved in, IGI with spi PMID:11672524; IDA PMID:11799065; IDA PMID:12169630; IDA PMID:23902690; 1 more
- Bet5 (Blocked early in transport 5): involved in, NAS PMID:29273580; ISS; IBA; IEA
- CG3500 (uncharacterized protein): involved in, IEA; IBA
- Sec23 (Secretory 23): involved in, IMP PMID:20520821; IEA
- Trs23 (TRAPP subunit 23): involved in, NAS PMID:29273580; ISS; IBA; IEA
- bai (baiser): involved in, IMP PMID:26002470; IBA
- Sec16 (Secretory 16): involved in, IMP PMID:25862246; IBA
- Cog3 (Component of oligomeric golgi complex 3): involved in, ISS; IBA
- GABPI (beta4GalNAcTB pilot): involved in, IDA PMID:19139268
- CG9067 (uncharacterized protein): involved in, NAS PMID:29273580; IEA
- SIDL (Shal Interactor of Di-Leucine Motif): involved in, NAS PMID:29273580
- CG11396 (uncharacterized protein): involved in, NAS PMID:29273580
- boca (boca): involved in, IEP PMID:12581524
- Bet3 (Blocked early in transport 3): involved in, NAS PMID:29273580; ISS; IBA
- Sec22 (Secretory 22): involved in, IMP PMID:26002470; IEA; IBA; ISS PMID:15544955
- cni (cornichon): involved in, IMP (has input grk) PMID:15385627; IMP PMID:16396907; IBA
- PAPLA1 (Phosphatidic Acid Phospholipase A1): involved in, IMP PMID:25002678

Genes annotated directly: involved in, IBA (20):
- betaCOP (Coat Protein (coatomer) beta)
- CG17883 (uncharacterized protein)
- CG31787 (uncharacterized protein)
- CG32069 (uncharacterized protein)
- CG5510 (uncharacterized protein)
- CG9175 (uncharacterized protein)
- CG9308 (uncharacterized protein)
- cnir (cornichon related)
- deltaCOP (Coat Protein (coatomer) delta)
- ergic53 (ergic53)
- Gmap (Golgi microtubule-associated protein)
- loj (logjam)
- p115 (p115)
- p24-1 (p24-related-1)
- p24-2 (p24-related-2)
- RabGGTa (Rab geranylgeranyltransferase subunit alpha)
- Slh (SLY-1 homologous)
- Syx5 (Syntaxin 5)
- Tango1 (Transport and Golgi organization 1)
- Zw10 (Zeste-white 10)

Genes annotated directly: involved in, ISS (5):
CG3104, CG4293, CG7011, Madm, Vti1a

Genes annotated directly: involved in, IEA (8):
- alphaCOP (Coat Protein (coatomer) alpha)
- CG13887 (uncharacterized protein)
- CG32576 (uncharacterized protein)
- CG3652 (uncharacterized protein)
- epsilonCOP (Coat Protein (coatomer) epsilon)
- PGAP5 (Post-GPI attachment to proteins 5)
- Sec24AB (Secretory 24AB)
- Sec31 (Secretory 31)

Complexes and other annotated entities (2):
- TRAPPII complex: involved in, NAS PMID:29273580
- TRAPPIII complex: involved in, NAS PMID:29273580

Further genes annotated to more specific terms (1):
- Sec13 (Secretory 13)

GO term: endoplasmic reticulum to Golgi vesicle-mediated transport
The directed movement of substances from the endoplasmic reticulum (ER) to the Golgi, mediated by COP II vesicles. Small COP II coated vesicles form from the ER and then fuse directly with the cis-Golgi. Larger structures are transported along microtubules to the cis-Golgi.
Identifier: GO:0006888
Synonyms: anterograde (ER to Golgi) transport; anterograde transport, endoplasmic reticulum to Golgi; anterograde transport, ER to Golgi; anterograde vesicle-mediated transport, endoplasmic reticulum to Golgi; anterograde vesicle-mediated transport, ER to Golgi; endoplasmic reticulum to Golgi transport
Parent terms: is a intracellular transport; is a Golgi vesicle transport
Child terms with annotated genes: COPII-coated vesicle budding (7)
